# AUAGCUC

Organism: Homo sapiens
Source: miEAA, miRBase Seed family mature

microRNAs (1):
- hsa-miR-7705
